syndromic X-linked intellectual developmental disorder Bain type
Caenorhabditis elegans, Alliance of Genome Resources disease annotations

A syndromic X-linked syndromic intellectual disability characterized by delayed psychomotor development, impaired intellectual development with behavioral abnormalities, and musculoskeletal and growth abnormalities that has material basis in heterozygous mutation in the HNRNPH2 gene on chromosome Xq22.1.

Identifier: DOID:0070538
Synonyms: Bain type of X-linked syndromic mental retardation; HNRNPH2-related neurodevelopmental disorder; HNRNPH2-RNDD; INTELLECTUAL DISABILITY, X-LINKED, SYNDROMIC, BAIN TYPE; Mental Retardation, X-linked, Syndrome, Bain Type; MRXSB
Parent terms: is a syndromic X-linked intellectual disability
Evidence codes: IEA electronic annotation

Associated genes (1):
- hrpf-2 (RRM domain-containing protein): implicated via orthology, IEA based on HNRNPH2 (Hsa), Hnrnph2 (Mmu)
